microRNA set: RALGAPB
Species: Homo sapiens
Database: miEAA, NPInter mature

microRNAs (36):
hsa-miR-557, hsa-miR-4319, hsa-miR-198, hsa-miR-345-5p, hsa-miR-4277, hsa-miR-224-3p, hsa-miR-324-3p, hsa-miR-31-3p, hsa-miR-507, hsa-miR-328-3p, hsa-miR-495-3p, hsa-miR-615-3p, hsa-miR-503-5p, hsa-miR-411-3p, hsa-miR-1299, hsa-miR-1207-3p, hsa-miR-558, hsa-miR-136-3p, hsa-miR-1272, hsa-miR-3120-3p, hsa-miR-561-3p, hsa-miR-1323, hsa-miR-668-3p, hsa-miR-589-3p, hsa-miR-522-3p,
hsa-miR-769-3p, hsa-miR-1285-3p, hsa-miR-335-3p, hsa-miR-4251, hsa-miR-185-3p, hsa-miR-342-3p, hsa-miR-562, hsa-miR-15a-3p, hsa-miR-626, hsa-miR-30e-3p, hsa-miR-3188
